Organism: Candida tropicalis MYA-3404
Source: Gene Ontology annotations
Aspect: biological process
Evidence codes: IEA electronic annotation

Genes annotated directly (3):
- CKB1 (casein kinase 2 regulatory subunit): acts upstream of or within, IEA
- MOH1 (Moh1p): acts upstream of or within, IEA
- CKB2 (casein kinase 2 regulatory subunit): acts upstream of or within, IEA

GO term: intrinsic apoptotic signaling pathway in response to DNA damage
The series of molecular signals in which an intracellular signal is conveyed to trigger the apoptotic death of a cell. The pathway is induced by the detection of DNA damage, and ends when the execution phase of apoptosis is triggered.
Identifier: GO:0008630
Parent terms: is a DNA damage response; is a intrinsic apoptotic signaling pathway
